# GAB3

Organism: Homo sapiens
Source: Harmonizome dataset Pathway Commons Protein-Protein Interactions
Set type: interacting protein
Association: protein-protein associations from low-throughput or high-throughput protein-protein interaction data
Measurement: association by data aggregation

GRB2-associated binding protein 3. This gene is a member of the GRB2-associated binding protein gene family. These proteins are scaffolding/docking proteins that are involved in several growth factor and cytokine signaling pathways, and they contain a pleckstrin homology domain, and bind SHP2 tyrosine phosphatase and GRB2 adapter protein. The protein encoded by this gene facilitates macrophage differentiation. Alternative splicing results in multiple transcript variants. [provided by RefSeq, Aug 2013] (NCBI Entrez Gene Database, 139716)

Genes (29):
- LYN (LYN proto-oncogene, Src family tyrosine kinase)
- PTPN11 (protein tyrosine phosphatase non-receptor type 11)
- PRKCQ (protein kinase C theta)
- PRKD1 (protein kinase D1)
- PIK3R1 (phosphoinositide-3-kinase regulatory subunit 1)
- MRAS (muscle RAS oncogene homolog)
- RRAS (RAS related)
- HRAS (HRas proto-oncogene, GTPase)
- PRKD2 (protein kinase D2)
- PRKD3 (protein kinase D3)
- AKT3 (AKT serine/threonine kinase 3)
- GRAP2 (GRB2 related adaptor protein 2)
- CSF1 (colony stimulating factor 1)
- PRKCG (protein kinase C gamma)
- PRKCD (protein kinase C delta)
- PRKCB (protein kinase C beta)
- FYN (FYN proto-oncogene, Src family tyrosine kinase)
- PRKCH (protein kinase C eta)
- GRB2 (growth factor receptor bound protein 2)
- PRKCI (protein kinase C iota)
- AKT2 (AKT serine/threonine kinase 2)
- SRC (SRC proto-oncogene, non-receptor tyrosine kinase)
- PRKCZ (protein kinase C zeta)
- NRAS (NRAS proto-oncogene, GTPase)
- PRKCE (protein kinase C epsilon)
- ABL1 (ABL proto-oncogene 1, non-receptor tyrosine kinase)
- AKT1 (AKT serine/threonine kinase 1)
- PRKCA (protein kinase C alpha)
- RRAS2 (RAS related 2)

Link: http://www.ncbi.nlm.nih.gov/gene/139716
